Organism: Homo sapiens
Source: miEAA, miRPathDB Reactome mature

microRNAs (19):
- hsa-miR-376c-3p
- hsa-miR-126-3p
- hsa-miR-218-1-3p
- hsa-miR-200b-3p
- hsa-miR-6826-5p
- hsa-miR-152-3p
- hsa-miR-4643
- hsa-miR-429
- hsa-miR-503-5p
- hsa-miR-548b-3p
- hsa-miR-143-3p
- hsa-miR-4789-3p
- hsa-miR-433-3p
- hsa-miR-4632-3p
- hsa-miR-7109-3p
- hsa-miR-200c-3p
- hsa-miR-302a-5p
- hsa-miR-622
- hsa-miR-8068

microRNA set: IRS-mediated signalling
